# branched-chain amino acid metabolic process

Organism: Bos taurus
Source: Gene Ontology annotations
Aspect: biological process
Evidence codes: IEA electronic annotation

The chemical reactions and pathways involving amino acids containing a branched carbon skeleton, comprising isoleucine, leucine and valine.

Genes annotated directly (3):
- BCAT1 (branched chain amino acid transaminase 1): involved in, IEA
- BCAT2 (branched chain amino acid transaminase 2): involved in, IEA
- LOC785193 (branched-chain-amino-acid aminotransferase, cytosolic-like): involved in, IEA

Further genes annotated to more specific terms (17):
ACAD8 ACADSB ACAT1 ALDH6A1 BCKDHA BCKDHB BCKDK DBT DLD HIBADH HIBCH HMGCL HMGCLL1 HSD17B10 IVD MCCC2 SLC25A44

Identifier: GO:0009081
Synonyms: branched chain family amino acid metabolism
Parent terms: is a amino acid metabolic process; is a carboxylic acid metabolic process
Child terms with annotated genes: L-leucine metabolic process (4); branched-chain amino acid catabolic process (19)
